Organism: Xenopus laevis
Source: Gene Ontology annotations
Aspect: molecular function
Evidence codes: IEA electronic annotation

Genes annotated directly (1):
- ftcd.L: enables, IEA

GO term: formimidoyltetrahydrofolate cyclodeaminase activity
Catalysis of the reaction: 5-formimidoyltetrahydrofolate + 2 H+ = 5,10-methenyltetrahydrofolate + NH4.
Identifier: GO:0030412
Parent terms: is a ammonia-lyase activity
